positive regulation of telomere maintenance via telomere lengthening
Xenopus laevis, Gene Ontology annotations

Any process that activates or increases the frequency, rate or extent of telomere maintenance via telomere lengthening.

Identifier: GO:1904358
Synonyms: up regulation of telomere maintenance via telomere lengthening; up-regulation of telomere maintenance via telomere lengthening; upregulation of telomere maintenance via telomere lengthening
Parent terms: is a positive regulation of telomere maintenance; is a regulation of telomere maintenance via telomere lengthening
Regulates: positively regulates telomere maintenance via telomere lengthening
Aspect: biological process
Evidence codes: IEA electronic annotation

Genes annotated directly (1):
- atm.L (ATM serine/threonine kinase L homeolog): acts upstream of or within, IEA
